Transcription factor ii d (TFIID)
Drosophila melanogaster, FlyBase gene groups

Identifier: FBgg0000347
Parent terms: subgroup of General transcription factors (GTF)

Members (17):
caz, Gas41, Taf1, Taf10, Taf10b, Taf11, Taf12, Taf13, Taf2, Taf3, Taf4, Taf5, Taf6, Taf7, Taf8, Taf9, Tbp
